Relations of Homo sapiens BPTF in MSigDB transcription factor motif sets, through Pathway Commons

BPTF controls expression of ACACA; ACADSB; ACVR2A; ACVR2B; ADGRL3; AFF3; AMELX; ANKH; ANKRD20A11P; ANKS1B; APC; BARHL1; BCL11A; BLNK; BMF; BRCA1; CACNA1D; CACNA1G; CADM3; CALCOCO1; CALM3; CASZ1; CBFB; CBX4; CCNG2.
BPTF controls expression of CCSER2; CHD6; CHM; CHMP1B; CNOT4; CSNK1A1; CTLA4; DEDD; DMTF1; DNAAF6; DNAJB7; DNALI1; DSG4; DYRK1B; EFNA1; EFNB1; EMCN; EMSY; EPS8; EYA1; EYA4; FAM107B; FAM53B; FBLN2; FBXL20.
BPTF controls expression of FBXO11; FBXW4; FGF12; FGF6; FILIP1; FOXA2; FOXO4; FOXP1; FSBP; GABARAP; GABARAPL2; GBF1; GDNF; GNAS; GNG11; GNL3; GPR50; GRIK3; GTF2A1; H3-3A; HAS2; HDAC9; HEY1; HIPK1; HJV.
BPTF controls expression of HNRNPA0; HOXB3; HOXB4; HOXB6; HOXB7; HOXB8; HOXC11; ICMT-DT; ID4; IGF1; IKZF2; IKZF3; IKZF5; IL1RAPL1; IRS4; ITGA3; ITGB8; JARID2; JPT2; JUNB; KCNC2; KCNMA1; KCNQ1DN; KIZ; KLF11.
BPTF controls expression of KLF15; KLF7; KRT84; KRT85; KTN1; LCOR; LHX6; LINC00314; LIX1L; LMO3; LRCH2; LRP5; LUC7L3; MAF1; MAP4K4; MAP4K5; MEOX1; MEPCE; METTL26; MNT; MPPED2; MSRA; MTMR3; MYO18A; NAMPT.
BPTF controls expression of NAV3; NBR2; NEUROD2; NEUROG2; NFIB; NFIX; NKD1; NKX2-2; NOL4L; NPVF; NR2F1; NR2F2; NRP2; NRXN3; NTRK2; NUP62CL; OAZ2; OLA1; OLFML3; OTP; OTUD5; OTX2; PAPPA; PBRM1; PDCD4.
BPTF controls expression of PDGFRB; PDP1; PHEX; PHF23; PI4K2A; PIK3R3; PIM2; PITX2; PNMA1; POLG2; POU4F2; POU4F3; PRKAG1; PTCHD1; RAB5A; RBBP6; RBMS1; REPS2; RFX1; RHEBL1; RLIM; RNF122; ROBO1; RUNX1; SALL2.
BPTF controls expression of SALL3; SAT1; SEMA3A; SGK1; SIX4; SLC45A2; SLC5A3; SLC7A3; SMARCA2; SORBS3; SOX5; SPINK5; SPPL3; SREK1; SRGAP2; SRPX; SRSF6; STAG2; SUMO4; TAPBP; TBX5; TBXAS1; TCF7L2; TMEFF1; TMEM187.
BPTF controls expression of TMEM209; TMEM62; TNFRSF8; TNRC6A; TREX2; USP34; WASF2; WFIKKN2; WNT9A; YAE1; YPEL5; ZC3H6; ZCWPW1; ZIC1; ZIC4; ZMYND8; ZNF362.
BPTF has its expression controlled by DDIT3; FOXA1; FOXO4; LEF1; MYOD1; NF1; SOX5; SOX9; TCF3; YY1.